Organism: Canis lupus familiaris
Source: Gene Ontology annotations
Aspect: biological process
Evidence codes: IBA biological aspect of ancestor; IEA electronic annotation

Genes annotated directly (1):
- FZD4 (frizzled class receptor 4): involved in, IBA; IEA

Further genes annotated to more specific terms (2):
COL4A1, LRP5

GO term: retina vasculature morphogenesis in camera-type eye
The process in which the vasculature of the retina is generated and organized.
Identifier: GO:0061299
Synonyms: retinal vasculature morphogenesis
Parent terms: is a anatomical structure morphogenesis; part of retina vasculature development in camera-type eye
Child terms with annotated genes: retinal blood vessel morphogenesis (3)
